Organism: Homo sapiens
Source: CellMarker 2.0
Tissue: Blood vessel
Condition: Angiosarcoma

Marker genes (1):
- CD8A (CD8 subunit alpha): reported as CD8; experiment (PMID 33016928)

Cell type: CD8+ T cell, Blood vessel, Angiosarcoma
Cell Ontology: CL:0000625
Papers: Multiomic analysis and immunoprofiling reveal distinct subtypes of human angiosarcoma. The Journal of clinical investigation 2020 (PMID 33016928)
